Organism: Caenorhabditis elegans
Source: Alliance of Genome Resources disease annotations
Evidence codes: IEA electronic annotation

Associated genes (1):
- apb-3 (AP-3 complex subunit beta): implicated via orthology, IEA based on AP3B2 (Hsa)

Disease: developmental and epileptic encephalopathy 48
A developmental and epileptic encephalopathy characterized by seizure onset before 1 year of age, global developmental delay, intellectual disability, absent speech, and minimal or absent motor development that has material basis in homozygous or compound heterozygous mutation in the AP3B2 gene on chromosome 15q25.
Identifier: DOID:0080448
Synonyms: AP3B2-RELATED CONDITION; DEE48; early infantile epileptic encephalopathy 48; EIEE48
Parent terms: is a early infantile epileptic encephalopathy; is a autosomal recessive disease; is a developmental and epileptic encephalopathy
